# Stage IV Ovarian Carcinoma

Organism: Homo sapiens
Source: DisGeNET, all sources
Class: Neoplastic Process

Score below 0.1, mostly text-mined (9):
EDN1, ACTN4, AKT2, CTNNB1, ERBB2, VEGFA, AURKB, LINC01139, MIR490

UMLS: C0278688
